# intercalated disc

Organism: Homo sapiens
Source: Harmonizome dataset COMPARTMENTS Curated Protein Localization Evidence Scores
Set type: cellular component
Association: protein-cellular component associations by integrating evidence from manual literature curation
Measurement: association by literature curation

A complex cell-cell junction at which myofibrils terminate in cardiomyocytes; mediates mechanical and electrochemical integration between individual cardiomyocytes. The intercalated disc contains regions of tight mechanical attachment (fasciae adherentes and desmosomes) and electrical coupling (gap junctions) between adjacent cells. (Gene Ontology, GO_0014704)

Genes (46):
CTNNA3, CXADR, PGM5, JUP, DLG1, FGF13, SCN5A, NRAP, GJA1, GJA5, PAK1, DSC2, DSP, GJC1, OBSL1, KCNA5, VAMP5, PKP2, CTNNB1, ATP1B1, ANK3, ANK2, SCN1B, YWHAH, SLC8A1,
AKAP6, SCN4B, RANGRF, CDH2, MYH1, ANKRD23, SCN2A, ACTN1, CAMK2D, KCNJ2, CTNNA1, XIRP1, DES, ITGB1, KCNJ11, CAPZB, TLN2, VCL, TJP1, SCN1A, SPTAN1
